# KDM6A (lysine demethylase 6A) (part 6 of 6)

Organism: Homo sapiens
Source: GTRD 20.06
Method: at least one ChIP-seq meta-cluster of the factor in the promoter, -1000 to +100 bp from the transcription start site

Bound genes, continued:
TBX18, BRIP1, H2AC17, SNAPC1, RNPC3-DT, VAV3, CHRNB1, ENSG00000262660, AQP7, LOC124903852, ARHGAP30, MFSD6, ANKRD13D, ARHGAP10, LACTB2-AS1, ERBB3, MLLT1, CHDH, PLBD2, DNAJC6, XPO6, RNASE4, ABRAXAS1, LRRC1, ZNF610,
POFUT1, ENSG00000254363, C3orf49, SGPL1, ERICH1, MAP3K1, BRWD1, DIP2B, ENSG00000259467, GET3, SLC33A2, ENSG00000270694, ENSG00000234350, AP006621.1, ANXA5, GPRIN2, TBC1D2, MAIP1, SPATA41, PLCXD2, ENSG00000231840, SLC25A35, CDKL1, NFE2, LOC107986951,
DBT, DMTF1, TIMM23B, RBIS, RABL2A, SPATA20, TLL1, CFAP36, EYA1, GOLGA1, NRBP1, ZWINT, CENPK, KAT2A, GRAMD4, ICA1, ENSG00000253917, AC254633.1, UMAD1, ENSG00000268889, SORBS2, ZFHX3-AS1, AL117378.2, ENSG00000267146, INSIG1-DT,
AC004839.2, PDS5A, HNRNPF, RPS3, ABCA4, TRIM25, ENSG00000280311, RPL35A, HS2ST1, BBS7-DT, MAP1LC3B, ENSG00000243243, GNAL, SHARPIN, NELFB, ABHD17C, NTHL1, SELENOM, MIR4734, SNIP1, DOP1A, GRK4, AC007881.3, HSPBP1, CBLN3,
ENSG00000124224, TENM2, RNVU1-2A, PDE8A, F7, CACNA1E, MIR548AL, MTCO3P12, ENSG00000227702, ZNF20, SH3TC2, ENSG00000254929, UQCR10, MMP7, ENSG00000272762, AC005632.3, TBK1, QPRT, C1orf52, ZNF570, LINC02288, CRYGS, PTER, FDX2, REPS2,
TNS3, APOBR, PDZRN3, PID1, AC063962.1, HEATR5B, PPP1R1A, PAK2, MMRN1, ENSG00000259569, LAMB1, ENSG00000268643, MIR4309, RPLP1, NUDCD3, RPS2P36, SNRNP48, CHGB, ZKSCAN1, ENSG00000258230, ZBTB34, DERL1, SPAG9, INTS6-AS1, LOC124904048,
RASSF7, TRIM59-IFT80, MIR1538, TMEM147, GCC2-AS1, UQCC3, MIR210, N4BP2L2, AL161756.1, TRAPPC4, CFAP46, ERP29, NECTIN3, IL34, PRDM10, AC092653.1, AL355870.1, UHRF1, FH, PTPRA, CDK17, DNAH6, ENSG00000267750, NLRP3, PNKD,
DYDC1, NECTIN1, CDC42EP3, RRN3, MAML3, SLC39A8, STIL, PLD5, LOC730668, BCO2, TTC23L, EEF1AKMT1, SPATS2L, CDRT15P3, MYL1, SIN3B, GNA14, PEX11A, MIR6815, SP2, MYBBP1A, GAS2, LOC101928596, STX19, VPS45,
SMC4, TRMT5, IL36RN, NINJ2-AS1, MTHFD1L, SLC39A7, AC092807.2, SLC35C1, OPRL1, HIPK1-AS1, AC009063.1, HPCAL4, CPNE8, RPIA, PRRC2A, RAB7A, NCR3LG1, ITGB2-AS1, CENPQ, HSPA12A, HIC1, CCDC148, ZNF341, ENSG00000236318, KCNK3,
RPL5, ST6GALNAC6, H2AC6, ENTREP3, C12orf75, APOL3, STK10, AC005837.4, N4BP2L1, ENSG00000244668, ENSG00000240063, ARRDC1-AS1, SLC1A3, AP000350.5, BAP1, CABLES2, TBC1D24, TRAPPC6B, ENSG00000280444, ENSG00000267144, MCRIP1, SLC2A12, MRPL48, ENSG00000224579, NPL,
ZSWIM2, TBP, CSTF3-DT, ANKRD42-DT, ENSG00000260526, ENSG00000273106, COL11A1, AC027796.1, SMAGP, ZNF84-DT, CEP44, MCM4, RBM42, ENSG00000261487, AL049840.4, MPZL1, LACC1, LINC02901, ENSG00000256982, H2BC16P, ELAC2, AC096920.1, RAB22A, UCHL5, CYGB,
ENSG00000270228, ENSG00000261348, ZNF575, GPATCH11, KLHL17, THOP1, MIR194-2HG, DHX57, DDX17, DOLPP1, ARL6IP4, VDR, ZBTB32, TMED7, CAPRIN2, LOC100422399, EPHA10, SNHG10, VDAC3, EPB41L4B, PPM1B, SERPINA1, KAT14, KLF11, IBA57,
TPRX1, DSTYK, ENSG00000228398, CYB561D2, KRTAP10-4, MTUS1-DT, MTNAP1, PPIL2, LOC105375303, PRSS33, RPS21, SMAD7, UNKL, PLXND1, DUS3L, TOMM34, MIR3613, TSPYL4, ERAP1, CTNNA1, ENSG00000233108, PIK3CD, AC026458.2, SPPL2B, LINC03033,
PDIA6, PNRC1, DZIP1L, HERC3, ENSG00000215838, CD244, MAN2A2, MFAP4, KCNG3, GATC, TIMP1, AC134682.1, SERHL, RNU5A-1, SLC12A8, XPA, PDPR2P, HDHD5-AS1, MCRIP2, TNFAIP2, S100A5, PRELID1, LOC124904795, AL161640.1, ENSG00000283189,
SPRYD4, FBXO10, CLCNKB, GNGT2, ATG7, NUCB1-AS1, CD3D, NEURL1B, ATG3, SNORD2, GATA2, HNRNPR, VWA1, TUBG2, EEF1A1P23, ENSG00000251396, CBLL1-AS1, EIF2B3, AC011491.3, UMPS, ARHGEF2, FIRRE, ENSG00000259522, ACIN1, SFT2D2,
RN7SL3, ZNF284, EDC3, CDC14B, ENSG00000212978, ZNF691-DT, ENSG00000248101, C1QL3, FMO5, DYRK1A, SLC38A10, AC027237.4, TRMT61A, COPS5, UBTF, TMEM134, ENSG00000203321, ENSG00000259424, RPS26, HCG18, ATP6AP2, AC015802.4, LARP1, ENSG00000250299, AFG3L2,
CPED1, CSRP1-AS1, POGK, ENSG00000279488, CDKN2B, DNAJC18, ALG1, BMP2K, TMEM177, SNORD15A, MAST3, RNU6-1029P, PLA2G4E-AS1, CCDC86P2, ENSG00000197099, CYB5R5, CHD9NB, RPF1, ZNF850, KIAA0513, UBE2T, ENSG00000230612, CFAP126, ENSG00000261514, GCAWKR,
KEAP1, ZNF853, RNF111, LRRIQ1, ENSG00000225981, GLIPR1L1, ETF1, AC017083.1, SNRPA, DCAF8, ING5, BYSL, DIABLO, GMCL1, MPG, ITM2BP1, ZFAND4, CYP4F11, IGLC5, NLGN1, HSD52, ZNF697, UBE2G1, HEBP2, AXDND1,
PPP1R12B, AC012368.1, AC011731.1, MATCAP1, ZNF438, H2AZ1, MYDGF, STYK1, AC243585.2, ENSG00000226355, AC104985.2, QARS1, SOX30, IGF2BP2, ZNF778-DT, ENSG00000234494, TPCN1, BLOC1S3, SNAP91, SFXN2, REV1, ENSG00000233246, SLC17A2, AJ003147.1, NCK2,
FAM204A, ZC3H13, WDR64, BRD9P1, IL5RA, MIR618, DEF6, RNA5SP481, AL162311.3, BTG2, GNA13, GADD45A, RALGAPA2, LRRC8C, RGMB-AS1, CHORDC1, SMPD3, FAM86DP, SCAMP1, VEZT, VGLL4, ZNF644, PET100, USP36, RAB40C,
ARHGEF10, TLE6, DUSP29, DCP2, SVIL-AS1, CTSH, APBA2, ABCC12, SDAD1, CCDC71, TRPC1, ZNF256, IDE, PLBD1-AS1, KHDRBS1, DDIT4-AS1, RALYL, AC010504.1, LOC100996437, RER1, COG2, TMEM116, STXBP2, ZNF721, C3orf38,
RRM2, RRP7BP, HNRNPUL1, TSC22D1-AS1, ZNF582-DT, RRP1, SORBS1, CBS, HDGF, VEZF1, TMEM140, RBM28, ENSG00000260572, EPM2A, EVA1B, LRPPRC, ZNF737, ENSG00000258244, RASAL2-AS1, ENSG00000253852, RTEL1, QPCTL, LINC01563, CASP8, ENSG00000271361,
PPP3CB, ENSG00000270876, PRXL2B, MXD3, EBNA1BP2, ENSG00000228323, NFKBIA, PDE4DIP, MIR31HG, DTX2P1-UPK3BP1-PMS2P11, LOC107985535, CACTIN, ISY1-RAB43, NACA, ESAM-AS1, ENSG00000237054, WASHC5, ENSG00000233487, PTGR2, GCLM, UBE2K, CT75, ZNF683, PXN-AS1, RASL11A,
MPDU1, LINC02454, AC020931.1, LINC02532, TIMM29, RABAC1, EIF1B, AC084018.2, ENSG00000229766, ENSG00000169093, ODAD3, FAM86GP, MYH16, ANAPC11, GPR27, AL365436.2, COMT, KANK1, PMS2P4, ENSG00000225650, OTUB2, ZNF43, USPL1, SEL1L, KIF23,
ARMC1, ENSG00000200379, MOCS3, EBAG9, EPHA4, ZBTB26, PUS1, NBPF1, NCOA2, DNAJC5, MTUS2, ENSG00000259738, OGFOD1, NR2F1, MMP17, CFAP96, LOC101929609, TXLNB, MT-TQ, BKGD, ENSG00000261553, C21orf58, OSGEP, GPAA1, NCAPD2,
MT-TR, AC003035.2, MIR449C, RNVU1-21, HAMP, CCL27, ENSG00000283332, UGP2, DIP2A, MTMR9, MSI2, NTAN1, DOCK6, RPUSD1, AFG3L1P, SERINC1, CFAP251, MMP23B, ARRDC2, C4BPA, RBPMS, CAPN2, RGS12, ADGRL2, SECTM1,
ADAMTS3, KLHL25, CBR3-AS1, ZKSCAN8, CCDC146, AL450263.1, WIPI1, ENSG00000177418, ENSG00000277112, SETD6, CNRIP1, CRISPLD2, RAI14, ENSG00000188002, AP005329.3, LUZP1, ENSG00000259374, BAIAP2, NLRC4, C4BPB, PALM3, ATR, ACOT8, GTF3C5, SREBF1,
MIS18A, NEPRO-AS1, LINC01738, PXYLP1, H3-3B, ZDHHC9, LINC02351, GM2A, FEM1A, SLC25A37, AGPAT1, MIR193A, CCDC30, SYNE4, ALDH6A1, KHDC1-AS1, TRAPPC13, BUD23, MYO1A, RNF139, CRYBG1, ZNHIT6, CELSR3, UBE2B, ENSG00000237298,
SCAF1, POU3F1, LCN9, AP5Z1, ERH, OSBPL5, ENSG00000225969, ENSG00000267022, OSBP2, ENSG00000260641, GIT2, RPLP0, AC231533.1, FLVCR2, GRTP1, AC010729.2, INSL6, AC011445.1, ZBTB17, CBL, RNU6-919P, AMIGO3, LOC124904544, TANGO6, GUSBP5,
LPCAT4, HEXA, AL034349.1, CFAP68, TNFRSF8, TENT4A, DPY19L4, DOK2, DENND1A, CFAP95-DT, SAMD8, MID1IP1, ENSG00000267239, ENSG00000279886, VKORC1L1, RN7SL784P, HCN2, RPL36A-HNRNPH2, AJ003147.2, BCAR1, FAN1, HSD17B1, SPATA13, WDR73, SDAD1P1,
MRPS24, BHLHE40-AS1, MIR5684, ZNF439, AFF4-DT, SLC30A1, AGFG1, SYTL2, FSCN1, ATP2B1-AS1, TPD52L2, NT5C, STMN3, RPS6KA5, ZBTB40, SIRT1, TTC27, GPR146, GRPEL1, BABAM2, ARL3, ENSG00000279692, AC135279.4, TRDMT1, LINC02323,
AL590822.1, SPNS2, UGGT2, ENSG00000204055, SNRPA1, ZNF252P-AS1, RAB6A, HLA-DMA, LOC124902453, SEPTIN7P13, BPIFA2, NSUN7, RP9, GTF2H5, ATOH8, LRRC32, STX17, NOCT, EMC10, LOC101926907, ZNF850-DT, TSR3, ZKSCAN4, LDHD, HIVEP1,
AL122125.1, WDR13, ENSG00000267278, ENSG00000266282, MRPS30, WNK1, MT-ND3, TUBD1, RNASEH1, TOM1L1, APEH, CBFA2T2, UBOX5, ENSG00000279283, ENSG00000278013, XPO4, RUFY2, SPSB1, AC008403.3, ZFYVE16, SCML1, LRRC37A6P, IMMT, FBRS, PXDC1,
LANCL2, SF3A3, LOC101928450, CAND1, MAP7, SLC22A31, VBP1, MISP3, ARHGEF26, LEF1, RELT, LYST, RTEL1-TNFRSF6B, DBNDD2, ODC1, CFAP20DC, GPR78, QDPR, AC092720.1, CARD8, GPR176-DT, KNG1, ZNF213-AS1, LINC01886, AC005280.1,
DHODH, GAS2L3, EXOSC1, STK24, HEMK1, HFM1, NOS2P4, H2BC14, ENSG00000271399, HABP4, AL023806.1, AC025048.1, ENSG00000267280, ENSG00000268790, ALG3, ENSG00000259413, PLAG1, ENSG00000258999, ANKRD49, PTPN23-DT, LINC01820, UFC1, SSBP2, SEPTIN5, FOXP4,
CCDC159, ATF5, URB1, IGFBP5, MEF2C-AS1, ENSG00000273066, SLC9A7P1, C10orf67-AS1, FABP3, FBXO6, ABHD14A-ACY1, ASCL4, ZNF710, ZBTB21, ENSG00000258743, NIPAL3, SOSTDC1, MELTF-AS1, C1orf159, EBP, PTPRM, TIGD1, PRPF40A, NQO1-AS1, TRMT1,
ENSG00000273734, EXOSC7, AC093821.1, CRYGC, LOC124900425, RAB44, SORD, CCNB2, ENSG00000267422, ENSG00000254140, SLC25A4, LSG1, CNIH1, LAS1L, RANBP2, IGHV3-32, LOC105371956, HLA-DMB, LINC02389, RAC1, ENSG00000232559, DDHD2, MIR759, RABGEF1, RCL1,
OLFM2, NFYC, MPP3, RASIP1, GPBP1, PPP2R3C, ENSG00000279629, H2BC26, PCGF6, KRT18, KRT18P66, TGM4, ENSG00000262879, ARAF, AC126763.1, DHDH, NDUFA5, THBS4-AS1, CDK2AP2, GNA12, TMUB2, ALG13, VTI1A, SMCO4, TMEM105,
RSAD1, CAMK2A, PEX2, ZSWIM8, NFAT5, HEY2-AS1, AC120024.1, GDAP1, PUS7L, DDA1, ENSG00000229715, NELFE, WRAP53, RN7SL513P, AC011445.2, CDH13-AS2, JMY, AQP8, PDXDC1, PIN4, GAR1, GLB1L, UBE2I-AS1, AC092920.1, NR1D1,
GLT8D1, SRCIN1, MIER1, UBE2O, PHKA2, NANOS3, ENSG00000279711, FBXO38, TM4SF18, FANCI, DEF8, STAG3, RBP4, ENSG00000224555, RTF1, CDK10, ENSG00000264458, ARRB1, LILRA5, TRIM71, ENSG00000176654, PPARD, SOX5, SBDSP1, BPNT1,
ITPRIPL2, ZSWIM5, AC068580.1, MHENCR, ENSG00000259579, ENSG00000266153, PRDM4, RNU7-7P, SNX27, DNAJC3-DT, ENSG00000252192, RAD51-AS1, NDUFA3, ENSG00000258668, MCM10, AC026191.1, TF, HMG20B, ENSG00000250692, PTP4A2, COQ6, MMP24OS, CAPSL-DT, ENSG00000262304, TRIB1,
DCK, TMEM185B, EDEM2, AC004817.3, KDM5B, ESRRG, ZNF589, RABGAP1L, UBR7, CHTF18, MAGEF1, SMIM2-AS1, ZNF827, SDHB, ENSG00000246889, TMEM161B, CASC3, ABHD4, RNU5A-8P, RALGAPA1, SNX7, TMEM208, EPS8L1, ENSG00000279865, NDUFV2-AS1,
PARP6, MICAL3, TSTD2, EIF2D, CMTR2, BRD9, PPFIA4, THAP9, SLC30A4, GBA2, BFAR, ADAMTSL4, SLC22A17, ENSG00000259699, FBN3, ZNF33A, RNF34, ZNF511-PRAP1, FAM3B, NEDD4, ENSG00000282501, GPHN, DOCK7, HYCC2, TRIQK,
NBPF12, AC010997.5, USHBP1, AC026202.2, MRPL34, NAT14, SLC16A3, CCNY, ISG20L2, GLDC, BATF, CLMP, CCDC88B, ZNF365, ENSG00000249240, RTN4R, RBM27-POU4F3, SIN3A, SPAG4, ENSG00000242797, AC005625.1, KBTBD2, SPRTN, AC073046.1, MIR4672,
FN3KRP, FNDC3B, WBP4, ANP32A, RRP9, AC084871.1, TRGV9, ENSG00000224758, ZNF48, DNAJC1, DARS2, MGST3, VPS25, PIGU, LIPT2-AS1, ENSG00000280217, MTREX, MASCRNA, TFAP4, NOTCH1, ZBTB20, ENSG00000259349, TBCD, ALG8, MAN1A2,
DLGAP2, RNU6-745P, UQCRB, ARHGEF25, GMEB1, PEX5L, SNHG29, CEP15, MAHAC, ENSG00000267598, ENSG00000272277, LOC100505985, SLC2A4RG, DYDC2, ENSG00000214999, MZB1, CYP19A1, SNX31, ENSG00000269307, PIERCE2, CENPW, AREL1, NELFA, AP2A1, CLIP4,
ZNF818P, APBA3, AC079174.1, ENSG00000280365, SMIM29, SAMD3, AC098934.4, TCTN1, SLC2A9-AS1, IGF2BP3, SH3BP5L, TYSND1, CHRM3-AS2, PRKAB1, P2RY2, ENSG00000283023, ENSG00000273961, BRINP3, TM2D2, ATP5F1D, ARSB, UBA5, TNFSF9, MAPK10, MLH3,
BBS1, SMIM10L2B, ENSG00000258658, NBN, FLI1, SPEF2, N4BP1, ENSG00000258790, CLHC1, CRB2, AP006621.4, TMEM9, PRKAB2, POLR1F, VOPP1, IKZF4, DHX34, TBXAS1, ENSG00000228175, AHR, NES, SNHG17, RFFL, DANCR, SHLD1,
DDX25, EPS8L2, TROAP, PRH1, COG8, ENSG00000205579, POLR3D, LIPC, GOLGA7, LOC730098, ENSG00000248278, EFHD2, LINC01124, SLBP, ENSG00000196826, ATP11A, ENSG00000250282, RAB43, MTERF3, ZMYND19, MTA1-DT, ZNF692, LHCGR, RNA5SP304, ACTRT3,
AL138895.1, LYPD3, GALK1, ENSG00000223559, IFI16, SYBU, TAOK3, ZNF653, RAB39A, SLC25A12, MIR6771, CHD7, WSCD2, ENSG00000235010, MEIOB, ZNF391, AC138207.4, PBXIP1, NPRL3, INTS5, C22orf39, SALL2, DNAH2, MTCL2, MYZAP,
RMP24, MEF2D, ENSG00000262302, TBX6, TTC22, IRAK4, ZNF561, TIAM1, AC010163.1, RIPOR3, BCL7B, TMEM62, SNHG1, ENSG00000259533, SLC7A11, EMP3, TLR9, ZNF839, AC079834.2, LRP11, DPP9, RNF130, ENSG00000240216, ARL4A, ENSG00000229068,
TYK2, HAL, RIBC1, FAR2-AS1, ZNF280D, ENSG00000227492, SULT1A1, SNORD43, SYT5, KDM5A, ZBTB43, LOC101929698, DDX11L5, STK38L, MIR7153, ZNF133, DIP2C, GORASP1, TRAP1, DDX55, ARMC12, KATNAL2, TUT4, PGM2L1, ENSG00000239969,
TPTE2-AS1, TPM4, AL732314.6, DCTN3, AC124069.1, RFXANK, KPNA7, TSPAN5, GRM2, SFXN5, IRS1, LTBP1, LIN52, EME1, MED14, ENSG00000265257, NPW, DKFZP434A062, MOB3A, MYLK3, ZNG1F, AMFR, KCNQ2, ENSG00000215237, KANTR,
TMEM145, AL356441.1, SOCS3, WEE1, SEC23A, ENSG00000258887, RGL2, APPL2, SHBG, UBR2, ENSG00000267446, CEP192, RAD21-AS1, ENSG00000246100, SIX1, ATG16L1, ISY1, RPS2P37, CEACAM16-AS1, SRPK2, TLR6, UBE2V2, AC013762.1, TRIB3, AL035420.3,
THOC5, RASL11B, ZNF18, ENSG00000279650, AL591222.1, LITAF, ZNF586, CHMP4C, NKAP, ENSG00000224159, CRACDL, PRRC2C, SUGT1-DT, ENSG00000256514, RAB17, TADA2B, CATSPERG, ENSG00000267383, AKIP1, CDKN3, UPF3B, GREM2, ENSG00000267737, CDCA5, STOML1,
XRCC2, PGK1, GPR75-ASB3, DMWD, UPK3B, SCAND3-AS1, PCDH10-DT, CALCA, FAM50B, TEKT3, LOC105370103, HCN1, SNPH, DEGS1, BOLA3, ZNF493, ENSG00000273654, RTF2, AC010997.3, CCDC86, POLR3K, MME, DDX39A, CT62, MIR551A,
UPF1, C2orf68, LRP2, LOC100505942, SACK1G, AC020922.4, AC027088.1, PMPCA, TMEM135, AC110285.6, SIPA1L3, SOCS4, DZANK1, AP001178.1, TNFRSF21, KANK2, LRFN2, SUGP1, ENSG00000213946, IPO5, AL645941.1, CEACAM7, ITGA7, HS1BP3, TMEM175,
BNIP1, CRLF3, HS6ST1, ZNF692-DT, MAPK1, VMA22, ENSG00000274874, CNIH3, RITA1, ADTRP, ARFGAP1, SEPTIN7P2, ZNF552, MACF1, CIROZ, INPP5F, AC016687.2, PRIM1, FBXW9, PRDM9, SNHG5, PPP2R5E, ENSG00000283156, POLB, PRMT3,
NFKBIB, LOC105371899, NRN1, HIGD1A, ZNF833P, RBPJ, ZC3H7B, SCO2, CDKL4, PI4KB, NUP62, ZNF25, MLF2, MBLAC2, CTBP2, ENSG00000278952, TIMP2, ENSG00000264148, FAM241A, EIF3M, ENSG00000273025, CHST13, RAB11B-AS1, TGFBR3, B4GAT1,
DAB1, SCN4B, TRPV2, SYNPO2, GRIK4, ENSG00000244513, ENSG00000271849, ENSG00000274259, SLC12A4, FAM220A, ALKBH2, LINC02987, ATXN2, OTOA, SAP30, AHCY, ATP6V1E2, NTRK3, ENSG00000257489, EXTL3-AS1, GCFC2, AL512310.9, TBC1D8, OSBP, ARHGAP44,
CCNF, MXD1, NXT1, UBALD1, RNASEH2A, DNAJB11, HYKK, STAM-DT, PROS1, KLHL24, AL035701.1, ENSG00000239899, SLC7A6OS, CNIH4, ZPR1, SLC6A20, CDH6, IGLV9-49, AC020765.2, BBS4, RPL3, RFX7, CALB2, NFKBIZ, LINC02798,
ARHGEF7, OGT, TTC3, GTF3C2, TRAM1, IL18R1, SLIRP-OT1, RGS10, P4HA3, TUBAP10, AGTRAP, U2SURP-AS1, NUCB1, ENSG00000259843, GAREM2, ABCA15P, ZNF543, ACOT1, TJAP1, COX5B, ENSG00000204685, AC145207.7, POLG-DT, AL033528.2, AC009133.4,
MIR4787, LTN1, CREB3L4, GON4L, HSPB8, PIGW, FOXP1, RPL29, GYG2, LINC01586, CCSAP, CWC15, ENSG00000259251, FAM111A, ZNF550, COPA, KC877392.1, IWS1, NUP153, AHDC1, MAFK, ZC3H14, RPRM, MEX3C, LINC02243,
OFD1, MRPS31P5, ENSG00000271474, LINC00667, ALDH4A1, CCNO, GYPE, ENSG00000255513, CRYBG3, ENSG00000232504, SDHAP4, UFD1, GALNT6, FAM120AOS, TRIM29, SELL, IPPK, CDC20B, FAM186A, C10orf88, DDX11-AS1, PTDSS1, SLC25A3, THAP2, TMEM144,
LOC124900246, AC051619.6, LIN9, AL138995.1, PDK4, LINC02068, PHF23, UQCC4, SYNE1, ODAD1, SNX15, SLC28A1, AC011450.1, RAPGEFL1, RSPH4A, BRI3BP, ZFX-AS1, AGK, LOC124901990, ENSG00000282836, WDR55, CLK3, MIMS1, SLC66A3, AC005746.2,
ZNF225-AS1, MIR5189, CA2, MST1R, ALDH2, AC010761.6, ENSG00000267188, CD46, VTA1, RUFY3, RASA1, AC084346.1, CHML, RN7SL688P, ANKRD2, ADARB1, ALG6, ENSG00000273047, ZNF91, SACS, B3GLCT, SMG9, UQCRH, CCT6P3, HLA-C,
RAD21L1, DKKL1, KIAA0232, GPR137, TSC1, RECK, ARID1B, PCGF2, AC087752.3, IKBKB, ENSG00000250914, MYOM1, ENSG00000266997, ENSG00000271857, SCN1A, USP6NL, COL27A1, ZNF516-AS1, KLHL21, SPECC1L-ADORA2A, MAGI2-AS3, AMN1, ADORA2B, TMEM67, HDLBP,
ANKHD1-DT, MYB, GPR108, ARMH4, LOC105372435, BCL6B, TTC16, GATA3, RNF125, CCZ1B, GTPBP2, CCDC137, BRDT, CCDC142, ENSG00000175170, DNAAF11, CDYL, URB2, LYPLA1, RTL5, AC018761.2, YWHAEP7, RPL23P8, SLC22A4, KIAA1586,
AL162713.1, SH3BGRL, ZFYVE27, RAD52, LRRC9, MX2, UVSSA, ZNF271P, PFKM, ENSG00000232065, IKBKG, ENSG00000064489, TSNAX, ANAPC5, RPS17, ZFX, TUBGCP3, NAB2, MTHFD2, AC015813.1, NTNG2, AL023881.1, ENSG00000259088, SERPINA11, DHX38,
KAZALD1-DT, DUSP16, SUN3, CBX3P2, MIR6089, MIXL1, PIM1, NOVA1, C6orf52, DNAJA2, TSLIG1, PUS3, MSL3P1, ENSG00000279550, RAB3IP, RFESD, TBPL1, ANKRD52, EIF1, L3HYPDH, FGF14-IT1, LOC127814295, ENSG00000277602, FGD6, CRADD,
BCL9L, RNF139-DT, CSRP1, AKR1E2, ROR2, IMP4, GGPS1, RERGL, ZNF524, MIER3, TPCN2, JUND, MAGI3, TAMM41, KIFAP3, KIAA0753, ENSG00000274562, LINGO1-AS1, CWC22, AL008635.1, PHLDA3, ENSG00000248676, TNFRSF19, ENSG00000280607, PCYT2,
SUSD3, RC3H2, CRX, DENND6A-DT, ZNF546, CUEDC2, MLLT10, RN7SKP57, ABCB8, AZIN1, SLC35G1, ENSG00000257355, GNB1L, PSME4, CRELD2, GGA2, CDC40, ENSG00000272273, POLD1, RPL22L1, VPS33B, ENSG00000259319, LINC00466, H2AC16, MIR6081,
AC233992.3, ENSG00000256311, STX16-NPEPL1, TRAPPC2, IGHV7-27, TAF4, CAPN14, LOC124903372, CCDC68, FAU, ENSG00000280367, ATF6, ELMO3, ZNF281, PPP1R42, TRAPPC12, ENSG00000227803, TMEM70, LAMC2, PROSER2-AS1, SLCO2A1, PPP1R11, AC092944.1, ENSG00000215452, SRSF1,
SLC31A1, ATF2, AFG1L, EEF1DP6, STX4, ZNF654, EGR4, PBX2, TBL1XR1, ATF6-DT, H3C7, RPAP1, ENSG00000212127, ENSG00000227038, NSRP1, ENSG00000004866, HM13-IT1, ENSG00000280194, FBXW7, PLAT, CDK8, METTL14-DT, ENSG00000198211, R3HDM1, RAD18,
SSU72-AS1, COPS7A, KIF2A, KCNK1, SIPA1, GPSM1, IP6K1, MYL9, ENSG00000282988, NRN1L, POLD2, C1QL1, LOC124904890, ATP23, MT-ND4, ANKEF1, THAP7, RAB37, ENSG00000280232, ENSG00000228459, TLL2, PAX8-AS1, RAB31, TIMM21, ENSG00000279809,
CHPF, RNFT2, GTF3C2-AS2, MYOM3, PPM1K, AC020978.4, MEIS2, ADAMTS18, ZBED5, NCOR1, PHF3, EIF2B1, MAB21L3, USP4, SAXO2, PCDH10, WHRN, DHRS4-AS1, ENSG00000280040, AC009403.2, TSC22D3, PHC2, BMP8A, AC002064.2, PMPCB,
LIX1L, RAB11FIP3, ITGA9-AS1, GALNT18, AC022467.1, MIR5696, NSD3, ZNHIT1, TRABD, TCIRG1, RPS10P15, AC005972.1, DIS3L-AS1, LY9, CCDC80, LCIIAR, ZNF408, GPR137C, FAM219B, AL136115.2, EIF4E3, CD79A, FAM81A, PRMT2IP, H2AL3,
RPS6KA6, SLX9, PCNX3, ENSG00000229388, COMMD8, TMEM183A, PRRG4, CEP43, NUDT2, TOE1, NEGR1, RNF168, TADA3, ENSG00000215067, PANK3, ZFHX3, SLC30A5, SLF2, RXRA, LINC01609, RN7SL446P, LMX1B-DT, CYTH2, GRIFIN, ENSG00000115239,
ENSG00000158169, RNU4-1, FAAP100, ELAVL2, ITGA5, HSCB, CRTC2, ANKRD28, AC008438.2, TACC2, GYS1, ENSG00000225762, INPP5B, PTK2, PLCE1, H2BC5, TIMM8A, MMP2, AL513320.1, IER5, PURA, LINC02015, VAMP4, TPRN, NUFIP1,
BBS9, SCG3, RNU1-108P, WFS1, LENG9, SAMD15, ELOB, CNDP2, VCAN, CNTROB, ZNF138, TRAPPC9, PLOD2, CRIM1-DT, NDUFS2, VPS52, PRR3, CDC23, RPL10, RAD1, VSTM5, PRR4, AC015912.3, TRIM4, RN7SL653P,
NFE2L3, MKRN3, FOXA3, AKAP17A, PAPOLG, MIR3193, AL137802.2, SKI, CFAP74, ATG101, ANKRD10, RBMX2, NIP7, MOV10, C9orf72, CXXC4, SMAD3, IKZF3, SLC22A25, RAD17, SMC3, PDX1, ZNF239, ENSG00000237879, SCAMP1-AS1,
NEMP1, LAMA2, ENSG00000268133, PIGM, TEX19, RPL7AP8, PCDHGB6, LGR4, LINC01163, FANCG, SH3BP4, LINC00575, RALGAPB, FBXL18, CCDC198, CCHCR1, OARD1, RABL3, SNRK, HOOK3, NDRG4, PRKD2, YJU2, ARID1A, TMEM209,
GPR180, INF2, OR7E14P, ENSG00000145979, ENSG00000237276, AC006974.1, ANXA2R, FAM217B, ENSG00000272146, RUFY1, FPR1, AHCYL1, ENSG00000226886, FXN, USP45, LINC00365, WDR24, AC026462.4, MZT2B, NAA38, FZD9, HYDIN, AHNAK2, SKA3, RELN,
AC129492.2, PLB1, PRPF3, PUS7, EXOSC8P1, DEAF1, DAGLA, ZP3, IFRD1, ENSG00000280987, NKAIN2, CCDC171, CYB5R2, HOXA9, ENSG00000251151, NAA50P2, LOC102723324, ZKSCAN3, TTC14, CCM2, CHST15, CMTM8, CD226, ENSG00000233836, ZNF790,
CYB5D2, SAMHD1, WNT2B, PPIG, UNC5B, CYP27A1, CEP83-DT, AL157414.1, SGMS1, GPAM, ANAPC1, SYT3, POP1, USP21, LINC02482, TESK1, TMEM114, SLC22A23, LATS1, COL19A1, OPTN, RPL11, ZNF536, AUP1, ENSG00000279590,
COL4A5, ENSG00000197692, TMED1, RCC1, NDC80, GUK1, AC074327.1, AC009061.1, ENSG00000227817, ENSG00000259457, CHD1L, VPS37D, SCNN1A, CELSR2, RAB34, FRMD6, KLF3, AC051619.4, ENSG00000253445, MAP2K4, BACH2, LAT2, APOBEC3H, MAP7D1, NUP50-DT,
MAP3K2, ENSG00000231441, RHOB, RPL12P3, ERCC6L2-AS1, CDIPT, APTR, RNA5SP89, STUB1, CAT, ALDH3A2, NOL10, AC004706.1, GRPR, ARPC1B, RNU6-9, MNAT1, CUL9, AL354861.3, TWIST1, TRADD, SLC2A13, NUP43, AP2M1, PDXDC2P-NPIPB14P,
ENSG00000234685, BBOX1, CYFIP2, ZNF528, VTCN1, ATP5F1C, LGALS3BP, ZNF436-AS1, NFKBIL1, GPC2, HK2-DT, AC048341.2, TRIM46, AC008667.3, RN7SKP241, TSLIG2, SLC38A11, ACSL1, ENSG00000279378, NKAIN1, GIN1, PLEKHJ1, UBE2L3, ENSG00000259054, NADK2,
CFAP58, TMEM258, DBF4, SEL1L3, TASOR2, SLC38A1, GPR85, BCKDHA, EML4, JAKMIP1, DDIT4, ZNF584, ABCF2, PMF1-BGLAP, FLAD1, MIR4521, NLE1, GINS4, SLC12A2-DT, ENSG00000234680, SURF1, RPS2P46, PPAN-P2RY11, ENSG00000277653, NANS,
GAK, GDI1, ENSG00000249740, SEPTIN11, ENSG00000232874, MBD3L1, TGFA, FKTN, ENSG00000232098, TMEM191A, ZBTB7A, EED, CHI3L2, MIR3189, WASL, AP001469.3, ATXN7L2, LOC100128362, SMIM26, AC018653.3, FRG1-DT, DISP2, LINC00574, SLIRP, GSPT1,
GUF1, C5orf24, LOC124900256, WDR36, LIX1L-AS1, TAF11, RUSF1, AC142472.1, BAIAP3, DERL3, PITPNM3, PITRM1, CDK20, TMED9, DTNA, DCTN6, DENND3-AS1, ENSG00000257303, SPCS2, ENSG00000251445, HOXB7, ENSG00000269038, AC009093.2, ENSG00000213999, PISD,
OMA1, NPHP4, ACAP1, ERCC1, LMBR1, ENSG00000251508, ZNF664, SETD2, LOC105370061, TMEM42, LEKR1, AC022146.2, CD28, SRP68, LOC105369728, TMPO-AS1, NIPSNAP1, ENSG00000148362, ENSG00000279877, PCGF3-AS1, ENSG00000197943, BCL2L1-AS1, MT-ND6, ZFP69, IRF1,
CACNA1G, NQO2, ENSG00000241146, PML, SNRPC, RLN1, H2AC8, SLC25A46, AP003031.1, TMEM267, SLC25A28, SLC22A11, DHDDS, MED17, SNORD101, PIGT, DNPH1, PRAME, ADCY9, ZNF615, SLC5A3, ZMYND11, TOP3B, KIF3A, SUMO2,
TTLL1, TSPAN14, LPIN1, NAPB, LINC02971, HDAC4, UNC93B1, ARHGEF19, RFPL2, ENSG00000259595, EIF3D, SF3A2, AMZ2P1, ZNF106, ZNF547, HMSD, TASP1, FAM222A, KLHDC2, ZNF248, HES1, SAP30L-AS1, ARID3A, ENSG00000196301, DCLRE1A,
KLHDC8A, MAF1, AC105935.1, SOX2-OT, FHIT, ADAD2, DENND2C, GBF1, BCRP2, PNPLA6, CLN3, ZNF875, DUX4L34, LASP1, STX5-DT, CELF1, UQCC6, DSE, MON1A, CFAP65-AS1, ACTR10, RNU6-1219P, ENSG00000231881, RMDN2, RNVU1-3,
FOSL2, PMM1, TNIK, NOL7, G3BP2, KNSTRN, ZNF836, EPO, NRG3, PAFAH2, CXXC5-AS1, SLC48A1, KNTC1, RIMKLB, CNOT6L, AGGF1, COPS3, DGCR8, AK1, ABI3, TGIF2, ENSG00000186493, PRKAR1A, FKBP4, HRH3,
STK11, C5orf15, AC021491.1, ZC3H15, ZDHHC16, CDH1, NUDC, ASB1, LOC100129344, SLC25A14, CXADR, LOX, TM7SF2, LRRFIP2, ELMOD2, ZNF461, KIAA1958, CRYL1, LOC124902280, NR2F6, AL020996.1, DAZAP1, GPRC5B, TMEM214, HSDL1,
ZNF599, LINC03013, CLEC4D, PEX5, MAP3K9, UBL4A, XIRP2, AC087239.1, FOS, ZNF44, ENSG00000232238, DOT1L, LGALS8, MBD2, PDS5B, LSM1, DDX51, ENSG00000279066, GNPTAB, GPX2, JAKMIP2, PARP11, ENSG00000272562, GVQW3, TRMU,
PDE4D, HELB, LOC107985532, ENSG00000261759, PIH1D1, TM9SF3, EML6, UNC13D, TPM3, HSP90B1, EPN2, PDF, RBX1, AC079305.3, ALDH1L2, AC123912.1, LOC124904613, IGF2R, IFFO1, ALPL, PIM3, ZDHHC7, ZNF512, GEN1, H6PD,
VSIR, CYTH3, N4BP3, UBXN7, NUDCD2, SYNE2, LINC01623, ZFYVE1, CCDC192, PCTP, AC025766.1, ENSG00000265818, CAPS2, NACC2, POLR1C, HERPUD2-AS1, FAABTP, SRGAP2C, TXNDC12, BRSK2, VPS9D1, OR1AB1P, GINM1, AC023115.1, DCAF6,
TFB1M, SEPTIN1, ENSG00000279572, ENSG00000223899, MB21D2, AC013451.2, HECTD3, ENSG00000261303, ACRBP, BTRC, ARHGAP1, AC007686.3, DCTN6-DT, H2BC21, TOLLIP, PVT1, ADAMTSL1, CBR4, EPN3, ENSG00000244153, CHTF8, KMO, EFL1, GRAMD2A, ZNF85,
FARP1, DUSP15, FTSJ3, CDKN2D, PRELID3A, MB, PKLR, PHLDB3, TRPS1, ENSG00000223396, PXDNL, ENSG00000250061, PARD3B, ATG4A, BUB1B, ENSG00000250222, ZNF778, CRYZ, TOR1AIP2, RNU4ATAC, ENSG00000225329, ELF1, SGK1, ENSG00000231160, ENSG00000235354,
ENSG00000260887, HES4, ENSG00000237753, PTGES3, FMO4, ENSG00000196295, LOC124900399, AL392086.1, PYGO2, ID2, CD2AP, MRPL27, ACSM3, MIR203A, CALY, DLL3, ENSG00000262099, NEK9, RUBCNL, STEEP1, KCNH3, HMGCR, ZNF540, AC073957.1, ENSG00000231564,
AC010336.3, ENSG00000159712, LAMTOR3, MPHOSPH10, RRP15, NAA20, REL, IL9RP4, NUP155, PAF1, LMNTD1, MLLT6, ENSG00000275198, DDC-AS1, RNY3P11, ENSG00000232202, PEDS1-UBE2V1, AL627171.1, POLR2B, PTPN9, CCDC134, EVI5L, WDR17, DPH3, C10orf67,
NUDT5, MIR7977, ENSG00000272853, COG6, PDE4C, ENSG00000213204, AC006076.1, HMGCS1, ENSG00000255508, TEAD2, TBC1D8-AS1, AP000640.1, SMAD6, DPH7, MTM1, BBOF1, ADNP, EXOC3L4, DYNC1LI2-DT, AC073842.2, GANAB, TPM1, RNF20, CARHSP1-DT, EPB41L5,
NDRG2, CHRAC1, JAGN1, MTND2P7, MIS12, BX323046.1, UBAP2L, STAT3, RPS27, NKTR, DRAXIN, ENSG00000233975, FTL, ZFC3H1, ITPR1-DT, CDHR3, CSNK1G3, TECPR1, CD58, NSUN3, SF3B1, MEP1A, ENSG00000226856, AP4E1, FBXL4,
MAN1A1, AC078846.1, ANAPC7, MIR3663, FBXO39, MIAT, NT5M, APOO, ENSG00000223398, STAP1, ENSG00000231770, ENTPD1-AS1, SEC11C, RBM6, ARRB2, DLL1, PPP2CB, AUNIP, FOSB, MACROH2A1, ZNF764, MTCO1P15, ENSG00000261832, LINC02518, AC022098.4,
MTFP1, ENSG00000233720, LOC101927588, ENSG00000204860, PSME3, LRRC42, PARM1, AC022511.1, MAZ, ENSG00000267858, IMPDH2, WWC3, ENSG00000229947, LOC124900316, CFAP99, STX3, EIF5B, RNF141, EEF2KMT, LINC01739, ARID3B, IQSEC1, GFM2, UGT2B4, CAMKMT,
SCYL3, RBM22, LOC124900192, AC009093.4, ENSG00000271576, BCL10, NFE2L1, DCP1B, AIG1, FOXQ1, ENSG00000223951, MAPKBP1, LINC00706, COPG1, AL031123.2, TRMT6, AL121845.4, GPT2, TMEM97P1, TSPYL5, LINC02210-CRHR1, RNA5SP55, NADSYN1, LINC02985, CIRSR,
AC083900.1, CGB2, TBC1D15, CEP83, ZBTB10, FEM1B, FENDRR, CAPN12, ENSG00000227508, ERG28, ENSG00000254842, RRP8, KCMF1, JPT1, VPS16, ENSG00000253798, TSSK3, ODF2, ANAPC13, IRF3, BMI1, USB1, AP001267.4, SETD9, CDYL2,
CTDSPL2, RDH13, SNTG1, PDXP-DT, HEATR3, TNFRSF12A, POLDIP2, WBP11, NDUFB1, ENSG00000243491, PRPF38A, FOXF1, ADAM19, KIF23-AS1, DNAAF3, ZNF236-DT, POMK, ENSG00000273341, ENSG00000256966, SPECC1L, NCOA6, ENSG00000229204, OLIG1, SLC39A13, ZNF713,
FRMD5, CAPN1-AS1, GTF3C3, ENSG00000264058, SMC5, AQP2, PJVK, RPL7, NUP37, ZC3H3, AC104461.1, INPP5A, SLC2A14, LNCTAM34A, FBXW11, PLEKHA8P1, TATDN2
